# MYC MCF7 HG19 (part 2 of 2)

Organism: Homo sapiens
Source: ChEA3, ENCODE ChIP-seq library
Content: genes bound by the factor in one ENCODE ChIP-seq experiment

Putative targets, continued:
NBAS, NBEAL1, NBL1, NBPF1, NCAPD2, NCAPD3, NCBP2, NCDN, NCEH1, NCK1, NCOA2, NCOA3, NCOA5, NCOR2, NCSTN, NDC80, NDE1, NDFIP2, NDOR1, NDRG1, NDUFA1, NDUFA10, NDUFA11, NDUFA12, NDUFA13,
NDUFA2, NDUFA3, NDUFA6, NDUFA8, NDUFA9, NDUFAB1, NDUFAF1, NDUFAF4, NDUFB3, NDUFB5, NDUFB6, NDUFB7, NDUFB9, NDUFS1, NDUFS3, NDUFS5, NDUFS7, NDUFV2, NDUFV3, NEAT1, NECAB1, NECAP2, NECTIN3, NECTIN4, NEDD1,
NEDD4, NEDD8, NEDD8-MDP1, NEK1, NEK10, NEK5, NEK7, NELFB, NELFCD, NEMP1, NEMP2, NET1, NETO2, NEU3, NEURL2, NEUROG3, NF2, NFASC, NFAT5, NFATC2IP, NFE2, NFE2L1, NFKB1, NFKBIA, NFKBIB,
NFKBIZ, NFU1, NFX1, NFXL1, NFYB, NGLY1, NGRN, NHLRC1, NHLRC2, NIF3L1, NIFK, NIN, NINJ2, NIPA1, NIPA2, NIPAL1, NISCH, NKAIN1, NKAIN2, NKAPP1, NLRX1, NMD3, NME5, NME6, NMNAT1,
NOA1, NOC2L, NOC3L, NOC4L, NOCT, NOD1, NOL10, NOL11, NOL12, NOL6, NOL8, NOM1, NONO, NOP10, NOP14, NOP16, NOP56, NOSIP, NOTCH2, NOTCH2NLA, NOX5, NPAT, NPDC1, NPHP3-AS1, NPHP4,
NPL, NPLOC4, NPM1, NPM3, NPPC, NPR3, NPRL3, NPSR1, NPTN, NPTX1, NPY1R, NQO1, NR1D1, NR1D2, NR1H2, NR2C1, NR2C2AP, NR4A3, NRARP, NRBF2, NRBP1, NRCAM, NRF1, NRG4, NRP2,
NSF, NSG2, NSMAF, NSMCE1, NSMCE3, NSMCE4A, NSRP1, NSUN5, NSUN5P2, NSUN6, NSUN7, NT5C2, NT5C3A, NT5DC3, NTAQ1, NTMT1, NTPCR, NUB1, NUBP1, NUBP2, NUCB1, NUCKS1, NUDC, NUDCD1, NUDCD2,
NUDT1, NUDT13, NUDT14, NUDT16L1, NUDT17, NUDT18, NUDT21, NUDT4, NUDT4B, NUDT6, NUDT7, NUDT8, NUDT9, NUF2, NUFIP1, NUFIP2, NUMA1, NUMB, NUMBL, NUP107, NUP133, NUP153, NUP155, NUP188, NUP205,
NUP214, NUP35, NUP43, NUP54, NUP58, NUP62, NUP85, NUP98, NUTF2, NXF1, NXN, NXPH2, OAS3, OAT, OAZ1, OCIAD1, ODF2, OGA, OGDHL, OGFOD1, OIP5, OIP5-AS1, OLA1, OMA1, ONECUT1,
OPA1, OPA3, OPRD1, OR7E5P, ORC1, ORC2, ORC5, ORC6, ORMDL1, OSBPL1A, OSBPL2, OSBPL7, OSBPL8, OSGEP, OSGIN2, OSTC, OSTM1, OTUB2, OVCA2, OVOL1, OVOL2, OXR1, OXSM, OXSR1, P2RY1,
P4HA1, P4HTM, PABIR2, PABPC1L2B, PABPC4, PACC1, PACS1, PACS2, PACSIN1, PAF1, PAFAH1B3, PAG1, PAICS, PAIP2, PAK1IP1, PAK4, PALB2, PALD1, PALM2AKAP2, PALS1, PALS2, PAN2, PANK1, PANK3, PANX1,
PAPOLG, PAPSS2, PAQR3, PAQR8, PARG, PARK7, PARL, PARP1, PARP11, PARP16, PARP2, PARP3, PARVA, PATJ, PAWR, PAX1, PBK, PBX4, PC, PCBD2, PCBP1-AS1, PCCB, PCDH7, PCDHB13, PCED1A,
PCF11, PCGF5, PCGF6, PCID2, PCIF1, PCK2, PCLO, PCM1, PCMT1, PCMTD2, PCNA-AS1, PCNP, PCNX2, PCSK7, PCYOX1L, PCYT1A, PDCD10, PDCD11, PDCD6, PDCD7, PDCL, PDCL3, PDE1B, PDE4A, PDE4DIP,
PDE6D, PDE7B, PDE8A, PDF, PDHA1, PDHA2, PDIA4, PDIA5, PDK3, PDLIM5, PDP1, PDRG1, PDS5A, PDS5B, PDSS1, PDSS2, PDXP, PDZD11, PDZD7, PDZRN3, PEAK1, PEBP1, PELI2, PEMT, PET117,
PEX1, PEX10, PEX11A, PEX13, PEX14, PEX19, PEX26, PEX3, PEX6, PGAM5, PGAP1, PGBD2, PGBD4, PGGT1B, PGK1, PGM3, PGPEP1, PGS1, PHB1, PHC3, PHF14, PHF20, PHF21A, PHF23, PHIP,
PHKB, PHKG2, PHLDA1, PHLDA2, PHTF2, PI4K2B, PI4KA, PIBF1, PIEZO1, PIGC, PIGF, PIGG, PIGH, PIGK, PIGL, PIGN, PIGO, PIGP, PIGX, PIGY, PIH1D1, PIH1D2, PIK3R1, PIMREG, PIN1,
PINK1, PIP4K2A, PIP4K2B, PIP4K2C, PIP5KL1, PIR, PITPNA, PITRM1, PJA2, PJVK, PKD2, PKIG, PKM, PKN2, PKN3, PKP1, PKP2, PKP3, PLA2G15, PLAA, PLAAT3, PLCG2, PLD1, PLEC, PLEK2,
PLEKHA8P1, PLEKHO1, PLK2, PLOD2, PLOD3, PLPBP, PLPP5, PLPP6, PLRG1, PLS1, PLSCR3, PLXNB2, PM20D2, PMAIP1, PML, PMM2, PMPCA, PMPCB, PMS2P2, PMS2P3, PNISR, PNMA1, PNN, PNO1, PNPLA7,
PNPO, PNPT1, PNRC1, PNRC2, PODNL1, POFUT1, POGLUT1, POGZ, POLA1, POLA2, POLB, POLD1, POLD2, POLD3, POLDIP3, POLE2, POLE4, POLG, POLG2, POLI, POLK, POLL, POLQ, POLR1B, POLR1E,
POLR1F, POLR1H, POLR2A, POLR2C, POLR2D, POLR2E, POLR2F, POLR2H, POLR2K, POLR2L, POLR3A, POLR3C, POLR3E, POLR3F, POLRMT, POM121, POM121C, POMP, POMT1, POMT2, POMZP3, PON2, POP1, POP4, POP5,
POP7, POPDC3, POTEC, POU3F1, PPA1, PPA2, PPARGC1B, PPAT, PPCDC, PPCS, PPDPF, PPFIA1, PPFIA2, PPIA, PPIC, PPID, PPIE, PPIG, PPIH, PPIL4, PPIL6, PPIP5K1, PPM1B, PPM1E, PPM1G,
PPM1H, PPM1J, PPM1L, PPME1, PPP1CB, PPP1CC, PPP1R12B, PPP1R15B, PPP1R2, PPP1R36, PPP1R3E, PPP1R7, PPP1R8, PPP2CA, PPP2R3C, PPP2R5A, PPP2R5B, PPP3CB, PPP3CC, PPP4R2, PPP6C, PPRC1, PRAF2, PRC1, PRCC,
PRDM1, PRDM4, PRDX2, PRDX4, PREB, PRELID1, PRELID2, PRELID3A, PREP, PRIM2, PRIMPOL, PRKAA1, PRKAB1, PRKAB2, PRKAG1, PRKAR2A, PRKCE, PRKCI, PRKDC, PRKN, PRKRA, PRMT5, PRMT7, PRMT9, PROM2,
PRORP, PRORSD1P, PRPF18, PRPF19, PRPF3, PRPF31, PRPF38A, PRPF39, PRPF4, PRPF40A, PRPF40B, PRPF6, PRPS2, PRPSAP2, PRR14L, PRR23B, PRR5-ARHGAP8, PRRC1, PRRX2, PRSS23, PRSS35, PRTG, PRXL2A, PRXL2B, PSD3,
PSIP1, PSMA3-AS1, PSMA4, PSMA5, PSMA6, PSMA7, PSMB1, PSMB5, PSMB6, PSMC1, PSMC5, PSMC6, PSMD10, PSMD11, PSMD12, PSMD14, PSMD2, PSMD3, PSMD4, PSMD5, PSMD6, PSMD9, PSME2, PSME3, PSMG1,
PSMG3, PSPC1, PSPH, PSTPIP2, PTAFR, PTAR1, PTBP1, PTCD1, PTCD2, PTDSS2, PTGES, PTGES3, PTGR1, PTGR2, PTK2, PTMS, PTP4A1, PTPA, PTPDC1, PTPMT1, PTPN13, PTPN21, PTPN23, PTPN6, PTPRF,
PTPRG, PTPRS, PTRH1, PTRH2, PTRHD1, PTTG1, PTTG1IP, PUM1, PUM3, PURA, PUS1, PUS3, PUS7, PVT1, PWP1, PWP2, PXDNL, PXK, PYCR2, PYGO2, PYROXD1, PYROXD2, QRFP, QRSL1, QTRT1,
QTRT2, R3HCC1, RAB11A, RAB11FIP2, RAB12, RAB13, RAB14, RAB17, RAB18, RAB19, RAB1A, RAB21, RAB23, RAB25, RAB27B, RAB28, RAB29, RAB30, RAB31, RAB39B, RAB3C, RAB3GAP2, RAB3IL1, RAB43, RAB5A,
RAB5C, RAB6A, RAB7A, RABAC1, RABEP1, RABGAP1L, RABGEF1, RABGGTA, RABL2B, RAC1, RAD1, RAD18, RAD21, RAD21-AS1, RAD21L1, RAD23A, RAD23B, RAD50, RAD51C, RAD54B, RAD54L, RAD9B, RADIL, RAI1, RAI14,
RALA, RALYL, RANBP2, RANBP3, RANBP6, RANGAP1, RAP1B, RAP1GDS1, RAP2B, RAP2C, RAPGEF6, RAPH1, RARS1, RASA2, RASAL2, RASEF, RASGRP1, RASL10B, RASSF10, RAVER1, RB1, RB1CC1, RBAK, RBBP4, RBBP6,
RBBP7, RBBP8, RBL1, RBL2, RBM12, RBM12B, RBM17, RBM18, RBM19, RBM26-AS1, RBM27, RBM28, RBM33, RBM39, RBM4, RBM43, RBM45, RBM47, RBM48, RBM5, RBM7, RBM8A, RBMS1, RBMXL1, RBPJ,
RBSN, RBX1, RCAN3, RCAN3AS, RCC1L, RCCD1, RCE1, RCHY1, RCN2, RDH11, RDH13, RDH14, RDM1, RECQL, REL, RELA, RELB, RELL1, RELT, REPS1, RERE, RERG, REST, REV3L, REXO2,
REXO4, RFC1, RFC2, RFC4, RFESD, RFK, RFT1, RFWD3, RFX1, RFXAP, RGS16, RGS17, RGS2, RGS5, RGS9BP, RHBDD1, RHOA, RHOT1, RIDA, RIF1, RIMKLA, RIMS3, RIOK1, RIOK2, RIOX2,
RIPK2, RIPK4, RLF, RMDN3, RMND1, RMND5B, RNASEH1, RNASET2, RNF11, RNF121, RNF123, RNF126, RNF130, RNF138, RNF138P1, RNF141, RNF144A, RNF144B, RNF149, RNF150, RNF169, RNF170, RNF182, RNF187, RNF214,
RNF220, RNF222, RNF25, RNF31, RNF34, RNF39, RNF40, RNF41, RNF5P1, RNF6, RNF7, RNF8, RNFT1, RNU6ATAC, ROPN1B, ROPN1L, ROR1, RPA2, RPAP1, RPAP3, RPE, RPF2, RPGRIP1L, RPH3AL, RPL10,
RPL10A, RPL11, RPL13A, RPL13AP5, RPL18A, RPL21, RPL21P28, RPL22, RPL23, RPL23A, RPL23AP7, RPL26L1, RPL27, RPL28, RPL3, RPL31, RPL35A, RPL36, RPL37, RPL38, RPL39, RPL7L1, RPLP0, RPLP2, RPN1,
RPP14, RPP25, RPP30, RPPH1, RPRD1A, RPRD1B, RPRD2, RPS10, RPS10-NUDT3, RPS12, RPS13, RPS14, RPS16, RPS19, RPS20, RPS21, RPS25, RPS26, RPS27, RPS28, RPS29, RPS5, RPS6KA3, RPS6KB1, RPS6KB2,
RPS7, RPTOR, RPUSD2, RPUSD4, RRAGB, RRAGC, RRBP1, RRM1, RRN3, RRP1, RRP15, RRP1B, RRP7A, RRP8, RRP9, RSAD1, RSBN1, RSF1, RSPRY1, RSRC1, RSU1, RTL8A, RTL8B, RTN1, RTN4,
RTTN, RUBCN, RUNDC1, RUNDC3B, RUVBL1, RUVBL2, RWDD1, RWDD2A, RWDD3, RWDD4, S100A10, S100A11, S100A13, S100A6, S1PR2, SAAL1, SACK1A, SACK1H, SACM1L, SAE1, SAFB2, SAMD1, SAMD10, SAMD12, SAMD14,
SAMD4B, SAMHD1, SAMM50, SANBR, SAP18, SAP30, SAP30L, SAR1A, SAR1B, SARAF, SART1, SAT2, SAXO2, SAYSD1, SBDS, SC5D, SCAF4, SCAF8, SCAI, SCAMP1, SCAMP3, SCAND3, SCAP, SCARNA16, SCARNA2,
SCD, SCFD1, SCFD2, SCG5, SCGB1D2, SCN4B, SCN9A, SCNM1, SCO2, SCPEP1, SCRN2, SCYL3, SDAD1, SDCBP, SDCBP2, SDF2, SDHAF1, SDHAF2, SDHAP2, SDHAP3, SDHC, SDR16C5, SDR39U1, SDR42E1, SDSL,
SEC11C, SEC13, SEC14L1, SEC16A, SEC22A, SEC22B, SEC23A, SEC23B, SEC23IP, SEC24C, SEC31A, SEC61A1, SEC61B, SEC61G, SEC62, SECISBP2, SECISBP2L, SELENOI, SELENOK, SELENOS, SELENOT, SEMA3E, SEMA5A, SEMA6A, SENP5,
SENP6, SEPTIN10, SEPTIN11, SEPTIN2, SEPTIN7P2, SEPTIN8, SERGEF, SERINC3, SERP1, SERPINI1, SERTAD1, SERTAD2, SET, SETD6, SETDB1, SETDB2, SETMAR, SEZ6, SF1, SF3A1, SF3A2, SF3A3, SF3B1, SF3B2, SF3B3,
SF3B5, SFI1, SFPQ, SFR1, SFT2D2, SGCB, SGCE, SGK3, SGMS1, SGO1, SGO2, SGPP2, SGSM1, SGSM3, SH3BGR, SH3BGRL2, SH3BGRL3, SH3GL1, SH3GLB2, SH3YL1, SHARPIN, SHMT1, SIGIRR, SIK1, SIKE1,
SIL1, SIPA1L3, SIRAL1, SIRT4, SIRT6, SIVA1, SIX1, SKA1, SKA3, SKIC8, SKIL, SKP1, SKP2, SLC10A7, SLC12A7, SLC12A8, SLC15A4, SLC16A9, SLC17A5, SLC19A1, SLC19A2, SLC1A1, SLC1A5, SLC20A1, SLC24A3,
SLC25A12, SLC25A13, SLC25A15, SLC25A16, SLC25A22, SLC25A29, SLC25A3, SLC25A33, SLC25A36, SLC25A38, SLC25A39, SLC25A4, SLC25A42, SLC25A46, SLC25A48, SLC25A5-AS1, SLC25A51, SLC25A6, SLC26A2, SLC26A5, SLC26A6, SLC27A2, SLC27A4, SLC29A2, SLC29A3,
SLC2A10, SLC2A13, SLC30A4, SLC30A5, SLC30A6, SLC30A9, SLC31A2, SLC35A3, SLC35A5, SLC35B3, SLC35B4, SLC35E1, SLC35E2A, SLC35E2B, SLC35E3, SLC35G1, SLC36A4, SLC37A2, SLC37A3, SLC38A6, SLC39A11, SLC39A3, SLC39A6, SLC3A2, SLC46A1,
SLC46A2, SLC47A1, SLC49A4, SLC4A10, SLC4A1AP, SLC4A8, SLC50A1, SLC52A2, SLC60A2, SLC71A2, SLC71A3P, SLC75A1, SLC7A11, SLC7A2, SLC7A5, SLC7A6, SLC7A6OS, SLC8A2, SLC9A2, SLC9A7P1, SLC9A8, SLC9B1, SLC9D1, SLCO4C1, SLIRP,
SLTM, SLU7, SLX1B, SLX9, SMAD1, SMAD5, SMAP2, SMARCAD1, SMARCC1, SMARCC2, SMARCD1, SMARCE1, SMC1A, SMC1B, SMC2, SMC3, SMC5, SMCHD1, SMG5, SMG6, SMG7-AS1, SMG8, SMG9, SMIM11, SMIM26,
SMNDC1, SMPD3, SMPD4, SMPDL3B, SMS, SMURF1, SMYD4, SMYD5, SNAP25, SNAPC1, SNAPC3, SNAPC5, SNAPIN, SND1, SNHG11, SNHG12, SNHG20, SNHG4, SNHG5, SNHG6, SNHG7, SNORA50C, SNORA84, SNORD12C, SNORD32A,
SNORD74, SNRNP200, SNRNP40, SNRNP70, SNRPA1, SNRPB2, SNRPC, SNRPE, SNRPG, SNW1, SNX10, SNX13, SNX17, SNX19, SNX2, SNX3, SNX30, SNX7, SOAT1, SOD1, SORBS1, SOS1, SOWAHB, SP1, SP110,
SP3, SPAG17, SPAG5, SPAG7, SPAG8, SPAST, SPATA13, SPATA17, SPATA20, SPATA24, SPATA7, SPC24, SPC25, SPCS1, SPCS2, SPDL1, SPECC1, SPEN, SPESP1, SPG11, SPHK1, SPHK2, SPIN2B, SPIN3, SPIN4,
SPNS1, SPOCK1, SPPL2B, SPRY1, SPRYD4, SPRYD7, SPSB3, SPTBN5, SPTLC1, SPTSSA, SPTSSB, SPTY2D1, SQLE, SRBD1, SRCAP, SRCIN1, SREK1, SREK1IP1, SRFBP1, SRP14, SRP68, SRP9, SRPK1, SRPRA, SRRD,
SRRM1, SRRM2, SRRM3, SRRT, SRSF1, SRSF11, SRSF2, SRSF3, SRSF5, SRXN1, SS18, SS18L2, SSBP1, SSBP3, SSH1, SSNA1, SSR3, SSRP1, SSU72, ST13, ST14, ST3GAL5, ST6GALNAC2, ST8SIA6, STAG1,
STAM, STAMBPL1, STARD3NL, STARD4, STARD7, STAT1, STAT2, STIL, STIM1, STIM2, STK36, STK38, STK39, STK40, STMN1, STMND1, STOML1, STOML2, STOX1, STRADB, STRAP, STRIP1, STRN3, STT3A, STX12,
STX16, STX16-NPEPL1, STX18, STX18-AS1, STX2, STX3, STX5, STXBP2, STXBP4, STXBP5, STXBP5L, STXBP6, STYX, SUCLG2, SUFU, SUGP1, SUGT1, SUGT1P3, SULT2B1, SUMF1, SUMO1P1, SUMO2, SUN1, SUN2, SUPT16H,
SUPT5H, SUPT6H, SUPV3L1, SUSD2, SVIL, SVIP, SVOP, SWAP70, SWSAP1, SYCE3, SYDE2, SYMPK, SYNCRIP, SYNE2, SYNGR2, SYNJ2BP, SYNJ2BP-COX16, SYNPO2, SYNRG, SYP, SYT10, SYT8, SYTL2, TAB1, TAB3,
TACO1, TAF1, TAF11, TAF12, TAF13, TAF1A, TAF1D, TAF2, TAF3, TAF5, TAF7, TAF8, TAFA4, TAFAZZIN, TAGLN2, TAMM41, TANGO6, TAPT1-AS1, TARBP2, TAS1R1, TASOR2, TASP1, TATDN1, TATDN2, TATDN3,
TBC1D13, TBC1D14, TBC1D15, TBC1D17, TBC1D19, TBC1D20, TBC1D22A, TBC1D23, TBC1D30, TBC1D7, TBCA, TBCB, TBCCD1, TBCD, TBCE, TBCEL, TBL3, TBP, TBX1, TCEA1, TCEAL4, TCERG1, TCF7L1, TCHP, TCP11L1,
TCTA, TDRD1, TECPR1, TEF, TEFM, TELO2, TENT4B, TENT5A, TERF2IP, TES, TESMIN, TEX10, TEX9, TFAM, TFAP4, TFB1M, TFB2M, TFDP1, TFDP2, TFE3, TFG, TFIP11, TFPT, TFRC, TGDS,
TGFA, TGFBI, TGFBR1, TGIF2, TGOLN2, THADA, THAP1, THAP10, THAP12, THAP2, THAP5, THAP6, THAP7-AS1, THAP8, THAP9, THBD, THOC1, THOC2, THOP1, THRAP3, THSD1P1, THUMPD1, THUMPD3, TIAL1, TICAM1,
TIFA, TIGD1, TIMCC, TIMELESS, TIMM10, TIMM10B, TIMM13, TIMM17A, TIMM23, TIMMDC1, TINF2, TIPARP-AS1, TIPIN, TIRAP, TJAP1, TJP1, TK1, TKFC, TLCD3A, TLE3, TM2D2, TM7SF3, TM9SF1, TM9SF3, TMBIM6,
TMC4, TMCC2, TMCC3, TMCO1, TMCO6, TMED3, TMED4, TMED7, TMED7-TICAM2, TMED9, TMEM101, TMEM102, TMEM106B, TMEM106C, TMEM11, TMEM116, TMEM120B, TMEM121B, TMEM123, TMEM126B, TMEM128, TMEM131, TMEM131L, TMEM132A, TMEM134,
TMEM14A, TMEM14B, TMEM14C, TMEM161A, TMEM164, TMEM167B, TMEM170A, TMEM179B, TMEM18, TMEM181, TMEM185A, TMEM185B, TMEM198, TMEM201, TMEM203, TMEM208, TMEM209, TMEM234, TMEM238, TMEM25, TMEM33, TMEM35B, TMEM37, TMEM39A, TMEM40,
TMEM41A, TMEM42, TMEM45B, TMEM53, TMEM63C, TMEM65, TMEM79, TMEM97, TMOD2, TMOD3, TMPO, TMPPE, TMPRSS13, TMSB15B, TMSB4X, TMT1B, TMTC3, TMUB1, TMX1, TMX4, TNFAIP1, TNFAIP8, TNFRSF10A, TNFRSF1A, TNFRSF21,
TNKS, TNKS2, TNPO1, TNPO2, TNPO3, TNS3, TOGARAM1, TOLLIP, TOM1L1, TOMM22, TOMM34, TOMM40, TOMM7, TOP2A, TOP2B, TOP3A, TOPBP1, TOR1A, TOR1AIP1, TOR2A, TOX4, TP53, TP53BP2, TP53I13, TP53TG1,
TPD52L1, TPD52L2, TPH2, TPI1P2, TPK1, TPP1, TPP2, TPR, TPRKB, TPST1, TPT1, TRA2A, TRABD, TRADD, TRAF3, TRAF6, TRAFD1, TRAK2, TRAM1, TRAP1, TRAPPC11, TRAPPC2L, TRAPPC3, TRAPPC4, TRAPPC6B,
TRAPPC8, TRIAP1, TRIB1, TRIM13, TRIM16L, TRIM23, TRIM29, TRIM32, TRIM37, TRIM41, TRIM52, TRIM56, TRIM7, TRIP13, TRIP4, TRIT1, TRMT1, TRMT112, TRMT13, TRMT1L, TRMT2A, TRMT44, TRMT5, TRMT6, TRMT61A,
TRMT61B, TRNAU1AP, TRPC1, TRPM7, TRUB1, TSC1, TSC2, TSC22D1, TSC22D4, TSEN15, TSEN34, TSEN54, TSG101, TSHZ2, TSLIG1, TSLIG3A, TSLIG3B, TSN, TSNAX, TSNAX-DISC1, TSPAN4, TSPYL2, TSPYL4, TSPYL5, TSR1,
TSSK3, TSTD2, TTBK2, TTC14, TTC21B, TTC23L, TTC28-AS1, TTC3, TTC31, TTC32, TTC4, TTC5, TTC8, TTC9, TTF1, TTI1, TTK, TTLL13, TTLL7, TTPA, TTPAL, TUBA4A, TUBB2A, TUBB4A, TUBB4B,
TUBB6, TUBE1, TUBG1, TUBG2, TUBGCP2, TUBGCP3, TUFT1, TULP3, TUSC2, TUT1, TUT7, TVP23B, TXLNB, TXLNG, TXN2, TXNDC9, TXNL1, TXNRD2, TYMS, TYW1, TYW2, TYW3, U2AF1, U2SURP, UACA,
UAP1L1, UBA2, UBA3, UBA52, UBA6-DT, UBAC2, UBAP1, UBB, UBE2A, UBE2B, UBE2D1, UBE2D2, UBE2F, UBE2F-SCLY, UBE2G2, UBE2H, UBE2J1, UBE2J2, UBE2K, UBE2L6, UBE2N, UBE2T, UBE2V1, UBE2W, UBE2Z,
UBE3A, UBE3D, UBE4A, UBL3, UBL5, UBLCP1, UBN2, UBOX5, UBP1, UBQLN1, UBR2, UBR5, UBTD2, UBXN4, UBXN7, UBXN8, UCHL5, UEVLD, UFL1, UFSP1, UFSP2, UGDH, UGT8, UHRF2, UIMC1,
ULBP3, ULK2, ULK3, ULK4, UNC13B, UNC5A, UPF1, UPF2, UPF3A, UPF3B, UPRT, UQCC1, UQCRB, UQCRC1, UQCRFS1, UQCRH, UQCRQ, URB1, URB2, URGCP, URGCP-MRPS24, UROD, UROS, USF1, USP1,
USP13, USP14, USP15, USP16, USP2, USP22, USP24, USP25, USP3, USP30, USP34, USP37, USP39, USP4, USP45, USP48, USP49, USP5, USP53, USP6NL, USP8, USPL1, UTP11, UTP15, UTP18,
UTP25, UTP3, UTP4, UTP6, UVRAG, VAC14, VAMP1, VAMP2, VAMP3, VAMP4, VANGL1, VAPA, VASP, VAX2, VCF2, VCP, VCPIP1, VCPKMT, VDAC2, VDAC3, VEPH1, VEZT, VGF, VGLL4, VMP1,
VPS13A, VPS13B, VPS13C, VPS16, VPS25, VPS26B, VPS26C, VPS28, VPS29, VPS33B, VPS36, VPS37A, VPS37B, VPS37C, VPS39, VPS41, VPS4B, VPS50, VPS72, VPS8, VRK1, VRK2, VRK3, VSIG10, VSIG10L,
VSTM2L, VTA1, VTCN1, VTI1A, VTI1B, VWA1, VWA8, WARS2, WASF3, WASHC2A, WASHC2C, WASHC2EP, WASHC4, WASL, WBP4, WDFY1, WDFY2, WDPCP, WDR12, WDR13, WDR18, WDR27, WDR31, WDR33, WDR35,
WDR37, WDR41, WDR45, WDR48, WDR5, WDR55, WDR70, WDR75, WDR77, WDR81, WDR82, WDR89, WDR90, WFDC3, WHAMMP2, WHAMMP3, WIZ, WNT4, WNT7B, WRAP53, WRAP73, WRNIP1, WSB1, WTIP, WWC2,
WWOX, XAB2, XBP1, XPNPEP3, XRCC2, XRCC5, XRCC6, XRN2, XRRA1, XTBD1, XYLB, XYLT2, YAE1, YAF2, YARS2, YBX2, YBX3P1, YDJC, YEATS4, YIF1A, YIF1B, YIPF2, YJU2B, YKT6, YME1L1,
YRDC, YTHDC1, YTHDC2, YTHDF3, YWHAB, YWHAH, YWHAZ, YY1, ZBBX, ZBED3, ZBED8L, ZBTB16, ZBTB2, ZBTB20-AS1, ZBTB24, ZBTB26, ZBTB33, ZBTB35, ZBTB37, ZBTB39, ZBTB40, ZBTB43, ZBTB7A, ZC2HC1C, ZC3H10,
ZC3H11A, ZC3H13, ZC3H18, ZC3H7A, ZC3H7B, ZC3H8, ZC3HC1, ZCCHC2, ZCCHC24, ZCCHC3, ZCCHC4, ZCCHC7, ZCCHC8, ZCCHC9, ZCRB1, ZDHHC13, ZDHHC18, ZDHHC21, ZDHHC22, ZDHHC23, ZDHHC4, ZDHHC5, ZDHHC6, ZDHHC7, ZFAND1,
ZFAND2A, ZFAND3, ZFAS1, ZFAT, ZFP1, ZFP14, ZFP3, ZFP36, ZFP36L1, ZFP62, ZFP64, ZFPL1, ZFX, ZFYVE1, ZFYVE26, ZIC3, ZKSCAN1, ZKSCAN2, ZKSCAN5, ZKSCAN8, ZMAT1, ZMAT2, ZMAT3, ZMAT4, ZMAT5,
ZMYM2, ZMYM5, ZNF10, ZNF107, ZNF112, ZNF12, ZNF121, ZNF133, ZNF134, ZNF138, ZNF14, ZNF143, ZNF146, ZNF148, ZNF169, ZNF17, ZNF174, ZNF180, ZNF184, ZNF195, ZNF202, ZNF205, ZNF207, ZNF211, ZNF221,
ZNF225, ZNF226, ZNF227, ZNF229, ZNF234, ZNF25, ZNF250, ZNF252P, ZNF26, ZNF260, ZNF263, ZNF271P, ZNF277, ZNF28, ZNF280C, ZNF285, ZNF286A, ZNF286B, ZNF292, ZNF296, ZNF302, ZNF317, ZNF32, ZNF321P, ZNF322,
ZNF326, ZNF331, ZNF333, ZNF335, ZNF337, ZNF33A, ZNF34, ZNF345, ZNF346, ZNF35, ZNF354A, ZNF354B, ZNF37A, ZNF394, ZNF397, ZNF408, ZNF414, ZNF417, ZNF420, ZNF425, ZNF428, ZNF430, ZNF431, ZNF438, ZNF446,
ZNF449, ZNF460, ZNF461, ZNF468, ZNF484, ZNF488, ZNF492, ZNF497, ZNF503, ZNF510, ZNF511, ZNF517, ZNF519, ZNF525, ZNF527, ZNF543, ZNF548, ZNF549, ZNF551, ZNF561, ZNF562, ZNF568, ZNF571, ZNF572, ZNF573,
ZNF575, ZNF576, ZNF580, ZNF586, ZNF592, ZNF593, ZNF594, ZNF596, ZNF597, ZNF599, ZNF600, ZNF605, ZNF610, ZNF613, ZNF614, ZNF615, ZNF620, ZNF622, ZNF625, ZNF625-ZNF20, ZNF627, ZNF628, ZNF630, ZNF664, ZNF668,
ZNF669, ZNF670, ZNF670-ZNF695, ZNF672, ZNF674, ZNF675, ZNF687, ZNF688, ZNF689, ZNF692, ZNF696, ZNF701, ZNF703, ZNF706, ZNF708, ZNF709, ZNF746, ZNF747, ZNF749, ZNF750, ZNF761, ZNF765, ZNF766, ZNF767P, ZNF77,
ZNF770, ZNF771, ZNF772, ZNF781, ZNF783, ZNF785, ZNF789, ZNF79, ZNF791, ZNF793, ZNF799, ZNF8, ZNF800, ZNF804A, ZNF805, ZNF808, ZNF813, ZNF815P, ZNF821, ZNF829, ZNF839, ZNF841, ZNF845, ZNF846, ZNF850,
ZNF860, ZNF862, ZNF875, ZNF879, ZNF880, ZNF890P, ZNFX1, ZNG1A, ZNG1C, ZNG1E, ZNHIT1, ZNHIT2, ZNHIT3, ZNHIT6, ZNRD2, ZP3, ZPBP, ZPR1, ZRSR2, ZSCAN21, ZSCAN25, ZSCAN30, ZSCAN9, ZSWIM2, ZSWIM5,
ZSWIM6, ZSWIM7, ZW10, ZWINT, ZXDC, ZYG11B, ZZEF1
